positive regulation of membrane repolarization during ventricular cardiac muscle cell action potential
Xenopus laevis, Gene Ontology annotations

Any process that activates or increases the frequency, rate or extent of membrane repolarization during ventricular cardiac muscle cell action potential.

Identifier: GO:1905026
Synonyms: up regulation of membrane repolarization during ventricular cardiac muscle cell action potential; up-regulation of membrane repolarization during ventricular cardiac muscle cell action potential; upregulation of membrane repolarization during ventricular cardiac muscle cell action potential
Parent terms: is a regulation of membrane repolarization during ventricular cardiac muscle cell action potential; is a positive regulation of membrane repolarization during cardiac muscle cell action potential
Regulates: positively regulates membrane repolarization during ventricular cardiac muscle cell action potential
Aspect: biological process
Evidence codes: IEA electronic annotation

Genes annotated directly (1):
- rnf207.S (ring finger protein 207 S homeolog): acts upstream of or within, IEA
